Organism: Caenorhabditis elegans
Source: WormEnrichr library Phenotypes WormBase 2018
Set type: genes associated with a phenotype

Genes (205):
21ur-13027 21ur-14233 acc-4 acd-2 acd-5 acr-10 acr-11 acr-15 acr-18 acr-2 acr-21 acr-3 acr-6 acr-7 acr-9 apb-1 asic-1 asic-2 bas-1 basl-1 C02D4.9 C15C8.6 C15C8.8 C27H5.10 C27H5.9
C38D9.2 cat-2 cat-4 daf-3 daf-5 daf-7 dat-1 del-1 del-4 del-7 del-9 delm-1 delm-2 dop-1 dop-2 dop-3 dop-4 dpy-20 E02H1.1 eat-16 egas-2 egas-3 egl-1 egl-10 egl-11
egl-12 egl-14 egl-15 egl-19 egl-2 egl-20 egl-21 egl-24 egl-27 egl-30 egl-31 egl-32 egl-33 egl-4 egl-46 egl-47 egl-49 egl-5 egl-50 egl-6 egl-7 egl-9 ets-10 F54E4.4 flp-1
flp-10 flp-11 flp-12 flp-13 flp-17 flp-18 flp-19 flp-20 flp-25 flp-28 flp-33 flp-7 flr-1 gly-2 goa-1 gpa-11 gpa-13 gpa-14 gpa-15 gpa-16 gpa-17 gpa-2 gpa-5 gpa-7 gpa-9
gpc-1 hcf-1 ins-22 ins-25 ins-28 ins-35 K11G12.9 lev-1 lev-8 lon-2 lov-1 mec-10 mod-1 mod-5 nca-2 nlp-1 nlp-12 nlp-17 nlp-18 nlp-20 nlp-8 npr-1 npr-10 npr-11 npr-12
npr-13 npr-20 npr-3 npr-9 ocr-3 ocr-4 ocrl-1 octr-1 odr-3 pcca-1 pdl-1 rab-3 sem-4 ser-1 ser-2 ser-4 sma-2 sma-3 snf-1 snf-10 snf-4 snf-5 snf-6 snf-7 snf-8
sng-1 sup-9 T10A3.2 T10A3.5 T14B1.1 tbh-1 trp-1 trp-2 trp-4 trpa-2 unc-1 unc-10 unc-101 unc-103 unc-104 unc-105 unc-108 unc-115 unc-116 unc-118 unc-122 unc-127 unc-14 unc-16 unc-18
unc-2 unc-26 unc-3 unc-30 unc-32 unc-34 unc-37 unc-38 unc-4 unc-40 unc-42 unc-44 unc-55 unc-60 unc-63 unc-68 unc-69 unc-7 unc-75 unc-76 unc-77 unc-79 unc-8 unc-80 unc-86
unc-89 unc-9 unc-98 W07E11.1 ZK1010.t1

Gene list: turning frequency variant WBPhenotype:0002312
